Top 500 up genes for SARS-CoV-2 infection Day 2 in ferret nasal turbinates from GSE160824
Homo sapiens, Enrichr library COVID-19 Related Gene Sets 2021

Study: GSE160824
Set type: gene sets from coronavirus studies: infection signatures, host interactors and screen hits
Resource: https://maayanlab.cloud/covid19/

Genes (384):
A1BG A4GNT ABCD1 ACE2 ADAMTS18 ADAR ADM2 ADTRP AGO2 AGPAT3 AGRN AGTRAP ALAS1 ALPK2 ANHX ANK1 ANKFY1 ANKLE1 ANKRD33B AP3D1 APC2 AQP2 AQP3 ARG2 ARID3A
ASPHD2 ATCAY ATP10B ATP10D ATP13A2 ATP2C2 ATP6V0B ATP6V0E2 ATP6V1B1 AURKB AZIN2 B3GAT1 B3GNT7 B4GALT3 BATF2 BCL11B BCL2L14 BCL7B BET1L BPIFB4 BPIFB6 BSN C3 CACNA1A CACNA1B
CALB2 CAPNS2 CBLN3 CBLN4 CBX4 CCDC142 CCDC157 CCDC40 CCL17 CCL22 CCND3 CD81 CDA CDH23 CDK5R1 CEBPG CELF3 CENPF CEP126 CEP170 CES3 CGN CH25H CHADL CHI3L1
CHST11 CIMAP1A CKAP5 CLIC6 CLSPN CLU CMPK2 CNTNAP2 COL9A2 CPVL CRIP3 CRMP1 CRY2 CRYM CSPG5 CSRNP2 CSRP2 CTSG CUZD1 CWH43 CXADR CXCL9 DCK DCTN1 DDIT4
DDX11 DDX60 DEDD DENND1A DENND4A DHX58 DIDO1 DISP2 DLGAP3 DMBX1 DNAJB12 DOCK5 DOCK8 DSCAM DUSP18 DYNLL2 E2F3 EAF1 EFR3B ELAVL3 ELFN1 ENC1 EPN3 FABP7 FADS2
FAM110C FAM131C FBXO10 FDFT1 FLRT1 FLVCR2 FOXO6 FSD1 FURIN GAB2 GAL3ST4 GANAB GAP43 GATA3 GATA6 GATAD2A GCNT2 GDPD2 GINS1 GLS2 GNB1 GRAMD4 GRIK4 GTSE1 HAUS8
HCFC1 HCN4 HDLBP HELZ2 HERC5 HERC6 HIVEP1 HMGCR HMGCS1 HOOK2 HPD HS6ST3 HSD17B3 HSF1 HSP90B1 HYOU1 IFI6 IFIT1 IFIT1B IFIT3 IL18BP IL22RA1 IL5RA INSIG1 IQCE
IRF7 IRF9 ISG15 ITPRIPL1 JAKMIP3 JARID2 JMJD6 JPH3 KANK4 KAZN KBTBD8 KCNAB2 KCNE2 KIF3C KIF9 KIFC1 KLHDC7A KLHL25 KLHL36 KNDC1 KRT18 LAMB1 LAT LCN1 LCN15
LDLR LGALS12 LGALS3BP LHFPL7 LIPA LIPG LIPH LPCAT1 LRCH4 LRRC20 LSM14B LSS LY6E MAN2A2 MAP3K9 MAP6 MAPK4 MAST1 MKI67 MLEC MLXIP MMD2 MMP8 MOCS1 MPV17L
MSRB2 MSX2 MTHFR MTMR4 MTUS2 MUC15 MUC2 MUC5B MX1 MX2 MYT1 MYT1L NCAN NCSTN NDC80 NEIL2 NOX5 NPFFR1 NR1H3 NRCAM NT5C NUDT3 NUP210 NUP50 OASL
OPA3 PACSIN1 PACSIN2 PADI2 PAPPA PARP1 PDCD1 PDIA2 PDK4 PDPK1 PFKP PGM1 PI4K2A PLEKHM2 PML PMM2 POLA2 PPP1R14C PRKCG PRKCSH PRKX PRR29 PRRC2B PSAP PSEN2
PSMD13 PSPN PTGS1 PTPRJ QSOX2 RAB11FIP3 RAB11FIP4 RAB3C RANGAP1 RASGRF1 RAVER1 REC8 REXO1 RGMB RGR RIMKLA RNASE1 RNF213 RNF24 RSAD2 RUNDC1 SACM1L SAFB SAFB2 SCARB1
SDR9C7 SFT2D2 SLC1A3 SLC25A25 SLC25A35 SLC25A37 SLC26A9 SLC38A1 SLC39A12 SLC39A2 SLC39A8 SLC45A4 SLC67A2 SLC7A1 SLCO2B1 SMARCA4 SMPD3 SMURF1 SNCA SOCS7 SORL1 SOX9 SPIB SQLE SRD5A1
SRD5A2 SRGAP2 SRRM4 STARD13 STARD3 STAT2 STK35 STK4 STX1A STXBP2 SUSD3 SVOPL SYMPK TAAR5 TBC1D14 TBC1D30 TCF20 TICRR TK1 TMBIM6 TMCC2 TMEM120A TMEM145 TMEM229B TNFSF13B
TNIP1 TNIP3 TRIM25 TRIM44 TSHZ2 TTBK1 TTC21A TTC9 TTLL6 TTYH1 TUBA8 TUBB3 TVP23A TYK2 UBA7 UBE2T UCP2 UHRF1 UNC13A UPF1 USP18 VASH2 VSIG10L WNT11 WNT7B
WSB2 WWC1 ZBED4 ZCCHC2 ZFAND2A ZNF316 ZNF710 ZNF81 ZSWIM2
